Gene list: Vascular malposition
Species: Homo sapiens
Database: Enrichr library Rare Diseases AutoRIF Gene Lists
Set type: genes associated with a disease
Resource: https://amp.pharm.mssm.edu/geneshot/

Genes (28):
KIT, BCR, TES, REN, C3, TRIO, PTS, LPA, CAST, DPT, KARS1, FAU, RPE, CHIA, FLG, MAL, MGA, RAN, COIL, HBA1, SRI, C7, PPL, INHA, IDE,
C2, TTPA, NNT
